Gene list: eukaryotes
Species: Homo sapiens
Database: Harmonizome dataset Phosphosite Textmining Biological Term Annotations
Set type: biological term
Association: protein-biological term associations by occurrence of biological term in abstracts of publications describing phosphosite on protein
Measurement: association by text-mining

Genes (87):
ACLY, AKT1, AKT2, ARHGAP35, ATM, AURKA, AURKB, BAG2, BANF1, BMPR2, BRIP1, CBL, CCDC124, CCNT1, CDC25A, CDC25B, CDC25C, CDK1, CDK2, CETN2, CFL1, CHEK1, CHEK2, CREB1, CYCS,
DCP1A, DEK, EEF2, EGFR, EIF4E, EIF6, H2AX, H3-3A, H3C1, HDAC4, HDAC5, HDAC9, HGS, HSP90AA1, HSPB1, INCENP, INPPL1, JUN, LIG3, MAF1, MAPK1, MAPK3, MAPKAPK2, MTOR, NABP2,
NBN, NUSAP1, OGT, PAK1, PASK, PIN1, PITPNB, PKMYT1, PLK1, POLR2F, PPP1R2, PRKAA2, PTBP1, PTK2, RAG1, RPS6KB1, SGO1, SHC1, SIRT1, SSB, SSH1, STAM, STAM2, STK38, STX1A,
STXBP2, TBL1X, TBL1XR1, TERF2, TK1, TLK1, TP53, TTK, UBE2A, UPF1, VCP, WEE1
